Organism: Mus musculus
Source: Rat Genome Database disease ontology annotations
Evidence codes: IAGP association of genotype and phenotype; ISO sequence orthology

Genes annotated directly (2):
- Slc25a46 (solute carrier family 25, member 46): IAGP from MouseDO
- Mfn2 (mitofusin 2): ISO from CTD; ISO from ClinVar PMID:16043786; ISO PMID:16437557

Disease: Charcot-Marie-Tooth disease type 6
A Charcot-Marie-Tooth disease that is characterized by early-onset optic atrophy resulting in progressive visual loss and peripheral axonal sensorimotor neuropathy with highly variable age at onset and severity.
Identifier: DOID:0080068
Synonyms: Charcot-Marie-Tooth disease 6; CMT6; hereditary motor and sensory neuropathy type 6; hereditary motor and sensory neuropathy, type VI; hereditary motor and sensory neuropathy VI; HEREDITARY MOTOR AND SENSORY NEUROPATHY WITH OPTIC ATROPHY
Parent terms: is a Charcot-Marie-Tooth disease
Child terms with annotated genes: Charcot-Marie-Tooth Disease Type 6A (1); Charcot-Marie-Tooth Disease Type 6B (1)
